Organism: Homo sapiens
Source: DisGeNET, all sources
Class: Disease or Syndrome

Score 0.3 or more (2):
- APOA1 (apolipoprotein A1)
- HADHB (hydroxyacyl-CoA dehydrogenase trifunctional multienzyme complex subunit beta)

Score below 0.1, mostly text-mined (93):
- LDLR (low density lipoprotein receptor)
- APOB (apolipoprotein B)
- PPARA (peroxisome proliferator activated receptor alpha)
- PCSK9 (proprotein convertase subtilisin/kexin type 9)
- APOE (apolipoprotein E)
- LPL (lipoprotein lipase)
- LPA (lipoprotein(a))
- CPT2 (carnitine palmitoyltransferase 2)
- HMGCR (3-hydroxy-3-methylglutaryl-CoA reductase)
- SERPINF1 (serpin family F member 1)
- PPARG (peroxisome proliferator activated receptor gamma)
- ADIPOQ (adiponectin, C1Q and collagen domain containing)
- SIRT1 (sirtuin 1)
- MIR122 (microRNA 122)
- MIR33A (microRNA 33a)
- ABCA1 (ATP binding cassette subfamily A member 1)
- APOA2 (apolipoprotein A2)
- APOC3 (apolipoprotein C3)
- AZGP1 (alpha-2-glycoprotein 1, zinc-binding)
- ACE (angiotensin I converting enzyme)
- IL6 (interleukin 6)
- PON1 (paraoxonase 1)
- REN (renin)
- SREBF1 (sterol regulatory element binding transcription factor 1)
- TNF (tumor necrosis factor)
- LDLRAP1 (low density lipoprotein receptor adaptor protein 1)
- LPAL2 (lipoprotein(a) like 2 (pseudogene))
- PAQR3 (progestin and adipoQ receptor family member 3)
- ACACA (acetyl-CoA carboxylase alpha)
- ACAT1 (acetyl-CoA acetyltransferase 1)
- ACOX1 (acyl-CoA oxidase 1)
- ALB (albumin)
- BMAL1 (basic helix-loop-helix ARNT like 1)
- CAT (catalase)
- CRABP2 (cellular retinoic acid binding protein 2)
- CTH (cystathionine gamma-lyase)
- CYP1B1 (cytochrome P450 family 1 subfamily B member 1)
- CYP51A1 (cytochrome P450 family 51 subfamily A member 1)
- CYB5R3 (cytochrome b5 reductase 3)
- EZH2 (enhancer of zeste 2 polycomb repressive complex 2 subunit)
- FCGR2B (Fc gamma receptor IIb)
- FOXO1 (forkhead box O1)
- OPN1MW (opsin 1, medium wave sensitive)
- MSTN (myostatin)
- HDAC1 (histone deacetylase 1)
- HNF4A (hepatocyte nuclear factor 4 alpha)
- HSP90AB1 (heat shock protein 90 alpha family class B member 1)
- IARS1 (isoleucyl-tRNA synthetase 1)
- IL6R (interleukin 6 receptor)
- LCAT (lecithin-cholesterol acyltransferase)
- LEP (leptin)
- LIPA (lipase A, lysosomal acid type)
- LIPC (lipase C, hepatic type)
- MPO (myeloperoxidase)
- MT1B (metallothionein 1B)
- MTTP (microsomal triglyceride transfer protein)
- PC (pyruvate carboxylase)
- PIK3R1 (phosphoinositide-3-kinase regulatory subunit 1)
- PRKCZ (protein kinase C zeta)
- RARRES2 (retinoic acid receptor responder 2)
- RXRG (retinoid X receptor gamma)
- SORT1 (sortilin 1)
- S100A7 (S100 calcium binding protein A7)
- SLC2A1 (solute carrier family 2 member 1)
- SLC2A4 (solute carrier family 2 member 4)
- SMPD1 (sphingomyelin phosphodiesterase 1)
- SOAT1 (sterol O-acyltransferase 1)
- SREBF2 (sterol regulatory element binding transcription factor 2)
- NR1H2 (nuclear receptor subfamily 1 group H member 2)
- TFEB (transcription factor EB)
- FOSL1 (FOS like 1, AP-1 transcription factor subunit)
- BECN1 (beclin 1)
- NR1I2 (nuclear receptor subfamily 1 group I member 2)
- ABCG1 (ATP binding cassette subfamily G member 1)
- BMS1 (BMS1 ribosome biogenesis factor)
- NR1I3 (nuclear receptor subfamily 1 group I member 3)
- PPARGC1A (PPARG coactivator 1 alpha)
- PDCD4 (programmed cell death 4)
- SOCS7 (suppressor of cytokine signaling 7)
- CHDH (choline dehydrogenase)
- PNPLA2 (patatin like domain 2, triacylglycerol lipase)
- PRM3 (protamine 3)
- DGAT2 (diacylglycerol O-acyltransferase 2)
- NLRP3 (NLR family pyrin domain containing 3)
- APOA5 (apolipoprotein A5)
- ZBTB7C (zinc finger and BTB domain containing 7C)
- LINC01194 (long independently transcribed non-coding RNA 1194)
- MIR144 (microRNA 144)
- MIR200A (microRNA 200a)
- MIR206 (microRNA 206)
- MIR22 (microRNA 22)
- OPN1MW2 (opsin 1, medium wave sensitive 2)
- OPN1MW3 (opsin 1, medium wave sensitive 3)

Disease: Lipid Metabolism Disorders
UMLS: C0154251
